microRNA set: exosomes specific
Species: Homo sapiens
Database: miEAA, isomiRdb Tissue specific mature

microRNAs (24):
- hsa-miR-4526
- hsa-miR-6077
- hsa-miR-3916
- hsa-miR-1910-3p
- hsa-miR-885-5p
- hsa-miR-4474-5p
- hsa-miR-3158-3p
- hsa-miR-12125
- hsa-miR-6075
- hsa-miR-5699-3p
- hsa-miR-11401
- hsa-miR-365b-3p
- hsa-miR-6747-3p
- hsa-miR-548aq-5p
- hsa-miR-22-5p
- hsa-miR-3621
- hsa-miR-320d
- hsa-miR-8086
- hsa-miR-3960
- hsa-let-7g-5p
- hsa-miR-365a-3p
- hsa-miR-4497
- hsa-miR-9983-3p
- hsa-miR-6730-3p
